cerebral cortex cell migration (GO:0021795)
Rattus norvegicus, miEAA, GO Annotations indirect mature

microRNAs (2):
rno-miR-133a-5p, rno-miR-141-3p
